Organism: Mus musculus
Source: miEAA, miRWalk GO mature

microRNAs (9):
mmu-miR-106b-5p, mmu-miR-200a-3p, mmu-miR-758-3p, mmu-miR-324-3p, mmu-miR-9-5p, mmu-miR-20a-5p, mmu-miR-17-5p, mmu-miR-34a-5p, mmu-miR-146a-5p

microRNA set: GO0045603 positive regulation of endothelial cell differentiation
